# calcium-dependent phospholipid binding (GO:0005544)

Organism: Danio rerio
Source: FishEnrichr library GO Molecular Function 2018
Set type: genes annotated to a Gene Ontology molecular function

Genes (41):
- cpne1 (copine I)
- cpne2 (copine 2)
- cpne3 (copine 3)
- cpne4a (copine 4a)
- cpne4b (copine 4b)
- cpne5a (copine 5a)
- cpne5b (copine 5b)
- cpne7 (copine 7)
- cpne8 (copine 8)
- cpne9 (copine family member 9)
- esyt1a (extended synaptotagmin 1a)
- esyt1b (extended synaptotagmin 1b)
- esyt2a (extended synaptotagmin 2a)
- esyt2b (extended synaptotagmin 2b)
- esyt3 (extended synaptotagmin 3)
- pla2g4aa (phospholipase A2, group IVAa (cytosolic, calcium-dependent))
- pla2g4ab (phospholipase A2, group IVAb (cytosolic, calcium-dependent))
- pla2g4f
- si:ch73-55i23
- syt10 (synaptotagmin X)
- syt11a (synaptotagmin XIa)
- syt11b (synaptotagmin XIb)
- syt12 (synaptotagmin XII)
- syt13 (synaptotagmin XIII)
- syt15 (synaptotagmin XV)
- syt17 (synaptotagmin XVII)
- syt1a (synaptotagmin Ia)
- syt1b (synaptotagmin Ib)
- syt2a (synaptotagmin IIa)
- syt3 (synaptotagmin III)
- syt4 (synaptotagmin IV)
- syt5a (synaptotagmin Va)
- syt5b (synaptotagmin Vb)
- syt6a (synaptotagmin VIa)
- syt6b (synaptotagmin VIb)
- syt7a (synaptotagmin VIIa)
- syt7b (synaptotagmin VIIb)
- syt8 (synaptotagmin VIII)
- syt9a (synaptotagmin IXa)
- syt9b (synaptotagmin IXb)
- zgc:101699 (zgc:101699)
